GO term: positive regulation of TORC1 signaling
Species: Aspergillus nidulans FGSC A4
Database: Gene Ontology annotations
Description: Any process that activates or increases the frequency, rate or extent of TORC1 signaling.
Identifier: GO:1904263
Synonyms: positive regulation of TORC1 signal transduction; up regulation of TORC1 signal transduction; up regulation of TORC1 signaling; up-regulation of TORC1 signal transduction; up-regulation of TORC1 signaling; upregulation of TORC1 signal transduction
Parent terms: is a positive regulation of TOR signaling; is a regulation of TORC1 signaling
Regulates: positively regulates TORC1 signaling
Aspect: biological process
Evidence codes: IBA biological aspect of ancestor; IEA electronic annotation

Genes annotated directly (2):
- ANIA_08796 (Rag GTPase GTR1): involved in, IBA; IEA
- sec13 (GTPase-activating protein SEC13): involved in, IEA

Genes annotated directly: involved in, IBA (7):
- ANIA_00953 (GTR/RAG family Ras-related GTP-binding protein)
- ANIA_04518 (WD repeat protein)
- ANIA_04598 (folliculin domain-containing protein)
- ANIA_05889 (protein seh1)
- ANIA_08701 (Mtc5p)
- ANIA_10564 (uncharacterized protein)
- rhbA (putative GTPase rhbA)
